Set: HCMV Late Events
Species: Homo sapiens
Database: Enrichr library Reactome Pathways 2024
Set type: genes taking part in a curated pathway
Resource: https://reactome.org/download-data

Genes (171):
NUP133, H2BC12, UL74, HNRNPK, NUP58, GN, UL15A, NUP43, UL96, NUP35, UL132, AAAS, H2BC18, TARBP1, VPS36, RPL23A, TRX2, H2BC13, NUP93, H2BC14, UL91, UL148, H2BC9, TRM1, UL95,
CEBPD, NUP37, UL69, VPS4A, UL104, H2AC11, NUP50, H3C8, RNA4.9, SCP, UL147A, HH5 STRAIN MERLIN COMPLETE GENOME, RRM1, UL111A, H2AC1, RL8A, NUP88, UL92, H2BC26, H2AC4, H2BC1, NUP42, UL76, NUP54, US23,
RPL23, CD46, CHMP2A, CHMP3, UL97, UL36, VPS37D, SEH1L, IRS1, UL120, H2AC21, RAE1, VPS28, H2BC11, NUP98, H2AC18, H2BC4, H2BC21, CHMP7, UL102, UL26, H2BC3, GH, H4C1, H2AC25,
PPP1R3A, UL103, NUP214, UL144, UL71, UL80, NUP85, H2AC6, UL31, UL99, UL131A, UL84, TRX1, RANBP2, UL32, SEC13, PCSK1, UL147, UL47, TRX-CAT1-2, CHMP4C, MVB12B, US32, CHMP4B, H3C15,
H2AC12, HELI, MVB12A, CHMP4A, CVC2, VPS25, CVC1, US22, H2AC20, NUP188, UL38, UL94, UL146, RL9A, UL70, NUP153, POM121C, UL43, UL52, UL25, NUP160, GB, H2AC7, UL83, SNF8,
H2BC17, UL54, UL122, H2BC15, RPL8, UL121, RL11, UL130, UL35, PCSK2, H2AC14, UL112/UL113, RPL26, UL48, POM121, CHMP2B, TPR, NUP62, TSG101, RPL35, UL88, CHMP6, NUP205, UBAP1, VPS37B,
NUP155, UL87, UL7, UL22A, H2BC5, CHMP1A, VPS37C, VPS37A, DBP, UL44, RPL5, UL41A, NUP107, NUP210, UL9, UL79, NDC1, UL117, UL82, GL, TRS-TGA2-1
